spondylometaphyseal dysplasia
Mus musculus, Alliance of Genome Resources disease annotations

An osteochondrodysplasia characterized by platyspondyly (flattened vertebrae) and marked hip and knee metaphyseal lesions.

Identifier: DOID:0112295
Synonyms: SMD; spondylometaphyseal dysplasia (Smd); spondylometaphyseal dysplasias
Parent terms: is a osteochondrodysplasia
Child terms with annotated genes: spondylometaphyseal dysplasia Kozlowski type (1); spondylometaphyseal dysplasia Algerian type (1); spondylometaphyseal dysplasia corner fracture type (1); spondylometaphyseal dysplasia Sedaghatian type (1); axial spondylometaphyseal dysplasia (1); spondylometaphyseal dysplasia with cone-rod dystrophy (1); spondylometaphyseal dysplasia with corneal dystrophy (1); spondylometaphyseal dysplasia Megarbane-Dagher-Melike type (1)
Evidence codes: IEA electronic annotation

Associated genes (2):
- Prkg2 (protein kinase, cGMP-dependent, type II): implicated via orthology, IEA based on PRKG2 (Hsa)
- Acp5 (acid phosphatase 5, tartrate resistant): implicated via orthology, IEA based on ACP5 (Hsa)

Further genes annotated to more specific terms (8):
- Col2a1 (collagen, type II, alpha 1)
- Cfap410 (cilia and flagella associated protein 410)
- Trpv4 (transient receptor potential cation channel, subfamily V, member 4)
- Pam16 (presequence translocase-asssociated motor 16)
- Fn1 (fibronectin 1)
- Gpx4 (glutathione peroxidase 4)
- Pcyt1a (phosphate cytidylyltransferase 1, choline, alpha isoform)
- Plcb3 (phospholipase C, beta 3)
